Organism: Homo sapiens
Source: DisGeNET, all sources
Class: Disease or Syndrome

Score below 0.1, mostly text-mined (17):
- MCAM (melanoma cell adhesion molecule)
- MUC1 (mucin 1, cell surface associated)
- MUC2 (mucin 2, oligomeric mucus/gel-forming)
- MUC3A (mucin 3A, cell surface associated)
- MUC4 (mucin 4, cell surface associated)
- MUC5AC (mucin 5AC, oligomeric mucus/gel-forming)
- MUC6 (mucin 6, oligomeric mucus/gel-forming (gene/pseudogene))
- MUC7 (mucin 7, secreted)
- OVGP1 (oviductal glycoprotein 1)
- MUC12 (mucin 12, cell surface associated)
- MUC13 (mucin 13, cell surface associated)
- MUC16 (mucin 16, cell surface associated)
- MUC17 (mucin 17, cell surface associated)
- MUC15 (mucin 15, cell surface associated)
- MUC20 (mucin 20, cell surface associated)
- MUC19 (mucin 19, oligomeric (gene/pseudogene))
- MUC5B (mucin 5B, oligomeric mucus/gel-forming)

Disease: Laryngitis
UMLS: C0023067
